microRNA set: negative regulation of JNK cascade (GO:0046329)
Species: Rattus norvegicus
Database: miEAA, GO Annotations indirect mature

microRNAs (2):
- rno-miR-130b-3p
- rno-miR-139-5p
